ORMDL3
Homo sapiens, miEAA, miRTarBase mature

microRNAs (40):
hsa-miR-4525, hsa-miR-508-5p, hsa-miR-3691-3p, hsa-miR-1275, hsa-miR-6778-3p, hsa-miR-637, hsa-miR-4665-5p, hsa-miR-197-3p, hsa-miR-93-5p, hsa-miR-7111-5p, hsa-miR-6870-5p, hsa-miR-519d-3p, hsa-miR-4725-3p, hsa-miR-5010-5p, hsa-miR-4713-3p, hsa-miR-4271, hsa-miR-6771-3p, hsa-miR-625-5p, hsa-miR-20b-5p, hsa-miR-1470, hsa-miR-5698, hsa-miR-20a-5p, hsa-miR-1229-3p, hsa-miR-106b-5p, hsa-miR-4653-3p,
hsa-miR-6511a-3p, hsa-miR-4715-5p, hsa-miR-6511b-3p, hsa-miR-4667-3p, hsa-miR-17-5p, hsa-miR-5695, hsa-miR-6862-3p, hsa-miR-4700-3p, hsa-miR-6780b-5p, hsa-miR-4424, hsa-miR-6784-3p, hsa-miR-3145-5p, hsa-miR-155-3p, hsa-miR-4723-5p, hsa-miR-140-3p
